folate import across plasma membrane
Gallus gallus, Gene Ontology annotations

The directed movement of folic acid from outside of a cell, across the plasma membrane and into the cytosol.

Identifier: GO:1904447
Synonyms: folate import into cell
Parent terms: is a import across plasma membrane; is a folate transmembrane transport
Aspect: biological process
Evidence codes: IDA direct assay; IEA electronic annotation

Genes annotated directly (3):
- SLC19A1 (solute carrier family 19 member 1): involved in, IEA
- LRP2 (LDL receptor related protein 2): involved in, IEA
- SLC46A1 (solute carrier family 46 member 1): involved in, IDA PMID:34040256; IEA
